# SK-HEP-1

Organism: Homo sapiens
Source: Enrichr library DepMap CRISPR GeneDependency CellLines 2023
Set type: genes whose CRISPR knockout reduces the fitness of a cancer cell line
Resource: https://depmap.org/

Genes (235):
PALB2, SETDB1, CCDC144A, NSMCE2, BBLN, JUN, STARD7, PDCD5, NASP, SYNCRIP, PIAS1, XYLT2, GOLGA8M, H3C4, MDM2, RNF168, ELOF1, PTTG1, MMGT1, CLCC1, OR4K1, REV3L, FPGS, MAP3K11, CRYGD,
POC1A, TMEM92, FOSL1, JMJD6, SLC25A5, DOLPP1, TEAD1, VPS54, FOXM1, H2AC7, YAP1, PIN4, PNKP, TAF1D, USP18, MZF1, OR4C46, HCRTR1, KRTAP4-3, SCG5, ADAT3, IGLON5, CABP4, HCFC1R1, SINHCAF,
SPATA31A7, MAPRE1, PTBP1, MUS81, KMT2B, C17orf58, ATP5PF, NSUN4, CFDP1, TADA1, GGCX, STRIP1, NACA2, MRPS27, CENPF, DNAJC13, UBR5, FRG2C, MARCHF5, JAZF1, UBIAD1, MIMS1, DAZAP1, ANTXRL, RNF212B,
OR7G2, CERS2, AMMECR1L, LMNA, E2F3, SUPT20H, DDA1, GOLGA6D, OR8I2, LAGE3, APOLD1, RNF40, MDM4, WDR48, IPPK, KRTAP5-1, WNK4, FGFR1, FBLIM1, PPA2, GPR137, IDH3A, BRCA1, ARMC10, MT2A,
TAF13, CAD, CYS1, ATMIN, TAF6L, PARS2, SPICE1, KCND3, PFKFB4, MDC1, MBTPS2, ZNHIT1, CYP4F11, GPAT2, KRT31, LRRC37A3, GCN1, ANKRD49, AGAP2, OR10C1, RASA4, KDM5C, NDUFA2, SPG21, LENG8,
ACSL3, PHF12, SHLD2, TP53BP2, PLEKHM1, C9orf78, VASH1, MTF1, CXCL1, HAPLN2, CLK2, ARID1A, CPAMD8, PCNP, GOLGA8N, SOX10, SRRM2, COXFA4, NR2C2AP, TEN1, KCNJ9, PSME3, C3orf38, RAC3, MIX23,
ADRM1, PTK2, LSM12, ITM2B, MRM2, TNFRSF8, FADD, NEO1, TUBD1, CEP85, SP2, RFWD3, AARS2, CYB5B, VCL, EHMT2, H2AC8, NUTM2A, CCP110, CAPN1, CS, ENSA, NTAN1, NSMCE1, NAA35,
GATAD2A, H2BC3, NPEPPS, MCMBP, RNF123, ATP23, PPM1G, HNRNPR, XRCC2, SMARCA2, RAD51B, ATP5ME, BRCA2, TEDC1, NDUFB4, PPIP5K1, TMSB10, MAP1LC3B, KRT28, HNRNPA1L2, TBC1D28, TLCD3B, KIAA1143, SSBP3, WDR73,
COASY, USP1, CFAP144, MEN1, ARPC5, LGALS3BP, SUCLA2, CXXC1, MTRF1L, SLC35B2, SREBF1, ZFP36L1, KRAS, UBAP2L, EMC1, CD276, PSMF1, MORF4L1, OR6C6, AQP7, MARCKS, ZNF91, ESCO2, GNAQ, GPX2,
SLX4, CIT, EIF4H, AGO1, KCNC4, CEP131, ACOT4, AKIRIN1, CTDNEP1, ACSL4
